BC-23
Homo sapiens, Probes & Drugs

Targets (15):
- HIF1A (hypoxia inducible factor 1 subunit alpha): biochemical pActivity 5.3
- CYP2C19 (cytochrome P450 family 2 subfamily C member 19): biochemical pActivity 6.1
- TCF4 (transcription factor 4): biochemical pActivity 5.77
- ALDH1A1 (aldehyde dehydrogenase 1 family member A1): biochemical pActivity 6.2
- HSD17B10 (hydroxysteroid 17-beta dehydrogenase 10): biochemical pActivity 5.75
- HPGD (15-hydroxyprostaglandin dehydrogenase): biochemical pActivity 5.55
- CYP1A2 (cytochrome P450 family 1 subfamily A member 2): biochemical pActivity 5.5
- CTNNB1 (catenin beta 1): biochemical pActivity 5.77
- ALOX15 (arachidonate 15-lipoxygenase): biochemical pActivity 6.5
- ALOX12 (arachidonate 12-lipoxygenase, 12S type): biochemical pActivity 5.45
- PSMB2 (proteasome 20S subunit beta 2): biochemical pActivity 4.58
- CYP2D6 (cytochrome P450 family 2 subfamily D member 6 (gene/pseudogene)): biochemical pActivity 5.5
- CYP2C9 (cytochrome P450 family 2 subfamily C member 9): biochemical pActivity 5.7
- PSMB5 (proteasome 20S subunit beta 5): biochemical pActivity 4.9
- PSMB1 (proteasome 20S subunit beta 1): biochemical pActivity 4.28
